increased cell population growth on ethanol carbon source
Schizosaccharomyces pombe, PomBase single-locus phenotype annotations

A vegetative cell population growth phenotype in which cell growth is increased relative to normal in a medium containing ethanol as the carbon source.

Identifier: FYPO:0009077
Synonyms: increased vegetative cell growth on ethanol carbon source
Parent terms: is a increased vegetative cell population growth

Genes whose perturbation gives this phenotype (343):
- ibp1: ibp1delta (deletion, cell growth assay) PMID:37787768
- myo52: myo52delta (deletion, cell growth assay) PMID:37787768
- rfp1: rfp1delta (deletion, cell growth assay) PMID:37787768
- hpt1: hpt1delta (deletion, cell growth assay) PMID:37787768
- slt1: slt1delta (deletion, cell growth assay) PMID:37787768
- tip41: tip41delta (deletion, cell growth assay) PMID:37787768
- SPOM_SPAC27E2.11C: SPAC27E2.11cdelta (deletion, cell growth assay) PMID:37787768
- rad24: rad24delta (deletion, cell growth assay) PMID:37787768
- rmr1 (meiotic recombination protein): rmr1delta (deletion, cell growth assay) PMID:37787768
- oaa1: oaa1delta (deletion, cell growth assay) PMID:37787768
- acl2: acl2delta (deletion, cell growth assay) PMID:37787768
- dop1: dop1delta (deletion, cell growth assay) PMID:37787768
- hip1: hip1delta (deletion, cell growth assay) PMID:37787768
- gef3: gef3delta (deletion, cell growth assay) PMID:37787768
- ada1 (adenosine deaminase Ada1): ada1delta (deletion, cell growth assay) PMID:37787768
- cbp1: cbp1delta (deletion, cell growth assay) PMID:37787768
- wss1: wss1delta (deletion, cell growth assay) PMID:37787768
- SPOM_SPBC685.08: SPBC685.08delta (deletion, cell growth assay) PMID:37787768
- SPOM_SPAC8E11.04C: pah1delta (deletion, cell growth assay) PMID:37787768
- rpp101: rpp101delta (deletion, cell growth assay) PMID:37787768
- rps1501 (40S ribosomal protein uS19): rps1501delta (deletion, cell growth assay) PMID:37787768
- gpp74: gpp74delta (deletion, cell growth assay) PMID:37787768
- rpl4301: rpl4301delta (deletion, cell growth assay) PMID:37787768
- sin1: sin1delta (deletion, cell growth assay) PMID:37787768
- SPOM_SPBC1604.03C: SPBC1604.03cdelta (deletion, cell growth assay) PMID:37787768
- for3 (formin For3): for3delta (deletion, cell growth assay) PMID:37787768
- snf59: snf59delta (deletion, cell growth assay) PMID:37787768
- rps401 (40S ribosomal protein eS4): rps401delta (deletion, cell growth assay) PMID:37787768
- spc2: spc2delta (deletion, cell growth assay) PMID:37787768
- hem12: hem12delta (deletion, cell growth assay) PMID:37787768
- bst1: bst1delta (deletion, cell growth assay) PMID:37787768
- ufd2: ufd2delta (deletion, cell growth assay) PMID:37787768
- ipk1: ipk1delta (deletion, cell growth assay) PMID:37787768
- cgs2: cgs2delta (deletion, cell growth assay) PMID:37787768
- rad2: rad2delta (deletion, cell growth assay) PMID:37787768
- SPOM_SPCC584.13 (gamma-aminobutyric acid/polyamine transporter): SPCC584.13delta (deletion, cell growth assay) PMID:37787768
- SPOM_SPAC1B3.06C: SPAC1B3.06cdelta (deletion, cell growth assay) PMID:37787768
- ker1: ker1delta (deletion, cell growth assay) PMID:37787768
- tsc2: tsc2delta (deletion, cell growth assay) PMID:37787768
- red1: red1delta (deletion, cell growth assay) PMID:37787768
- ngl1 (peptide N-glycanase): ngl1delta (deletion, cell growth assay) PMID:37787768
- hhy1: hhy1delta (deletion, cell growth assay) PMID:37787768
- rpl35A02 (60S ribosomal protein eL33): rpl35A02delta (deletion, cell growth assay) PMID:37787768
- mek1: mek1delta (deletion, cell growth assay) PMID:37787768
- SPOM_SPAP8A3.07C: aro3delta (deletion, cell growth assay) PMID:37787768
- ies6: ies6delta (deletion, cell growth assay) PMID:37787768
- rps002: rps002delta (deletion, cell growth assay) PMID:37787768
- slx9: slx9delta (deletion, cell growth assay) PMID:37787768
- SPOM_SPBC83.19C: SPBC83.19cdelta (deletion, cell growth assay) PMID:37787768
- imt3: imt3delta (deletion, cell growth assay) PMID:37787768
- rpl302: rpl302delta (deletion, cell growth assay) PMID:37787768
- ptc2 (serine/threonine protein phosphatase PP2C catalytic subunit Ptc2): ptc2delta (deletion, cell growth assay) PMID:37787768
- nup124: nup124delta (deletion, cell growth assay) PMID:37787768
- adn2: adn2delta (deletion, cell growth assay) PMID:37787768
- gos1: gos1delta (deletion, cell growth assay) PMID:37787768
- ldb1: ldb1delta (deletion, cell growth assay) PMID:37787768
- nth1: nth1delta (deletion, cell growth assay) PMID:37787768
- mex67: mex67delta (deletion, cell growth assay) PMID:37787768
- apl5 (AP-3 adaptor complex subunit Apl5): apl5delta (deletion, cell growth assay) PMID:37787768
- bit61: bit61delta (deletion, cell growth assay) PMID:37787768
- upf1: upf1delta (deletion, cell growth assay) PMID:37787768
- sul1: sul1delta (deletion, cell growth assay) PMID:37787768
- rpl102: rpl102delta (deletion, cell growth assay) PMID:37787768
- res2 (MBF transcription factor complex subunit Res2): res2delta (deletion, cell growth assay) PMID:37787768
- rei1: rei1delta (deletion, cell growth assay) PMID:37787768
- car2: car2delta (deletion, cell growth assay) PMID:37787768
- rpl39: rpl39delta (deletion, cell growth assay) PMID:37787768
- SPOM_SPBP8B7.26 (uncharacterized protein): SPBP8B7.26delta (deletion, cell growth assay) PMID:37787768
- nse6: nse6delta (deletion, cell growth assay) PMID:37787768
- rps1201 (40S ribosomal protein eS12): rps1201delta (deletion, cell growth assay) PMID:37787768
- rps1102: rps1102delta (deletion, cell growth assay) PMID:37787768
- dbl5: dbl5delta (deletion, cell growth assay) PMID:37787768
- ubi1: ubi1delta (deletion, cell growth assay) PMID:37787768
- hst2: hst2delta (deletion, cell growth assay) PMID:37787768
- sec28: sec28delta (deletion, cell growth assay) PMID:37787768
- SPOM_SPAC1786.04: SPAC1786.04delta (deletion, cell growth assay) PMID:37787768
- gyp1: gyp1delta (deletion, cell growth assay) PMID:37787768
- rps1002: rps1002delta (deletion, cell growth assay) PMID:37787768
- rsc58: rsc58delta (deletion, cell growth assay) PMID:37787768
- trk1: trk1delta (deletion, cell growth assay) PMID:37787768
- rpl4302 (60S ribosomal protein eL43): rpl4302delta (deletion, cell growth assay) PMID:37787768
- pho84: pho84delta (deletion, cell growth assay) PMID:37787768
- SPOM_SPBC9B6.11C (CCR4/nocturin family endoribonuclease): SPBC9B6.11cdelta (deletion, cell growth assay) PMID:37787768
- duo1: duo1delta (deletion, cell growth assay) PMID:37787768
- ric1: ric1delta (deletion, cell growth assay) PMID:37787768
- pab2: pab2delta (deletion, cell growth assay) PMID:37787768
- rps1502: rps1502delta (deletion, cell growth assay) PMID:37787768
- nbs1: nbs1delta (deletion, cell growth assay) PMID:37787768
- eno101: eno101delta (deletion, cell growth assay) PMID:37787768
- syt22: syt22delta (deletion, cell growth assay) PMID:37787768
- erg28: erg28delta (deletion, cell growth assay) PMID:37787768
- upf3: upf3delta (deletion, cell growth assay) PMID:37787768
- prp17: prp17delta (deletion, cell growth assay) PMID:37787768
- sep1: sep1delta (deletion, cell growth assay) PMID:37787768
- sym1: sym1delta (deletion, cell growth assay) PMID:37787768
- SPOM_SPAC644.13C: yip4delta (deletion, cell growth assay) PMID:37787768
- rpl2402: rpl2402delta (deletion, cell growth assay) PMID:37787768
- eap1 (eIF4E-associated protein Eap1): eap1delta (deletion, cell growth assay) PMID:37787768
- cox19: cox19delta (deletion, cell growth assay) PMID:37787768
- tsr401: tsr401delta (deletion, cell growth assay) PMID:37787768
- mug24: mug24delta (deletion, cell growth assay) PMID:37787768
- fhl1: fhl1delta (deletion, cell growth assay) PMID:37787768
- rps1101: rps1101delta (deletion, cell growth assay) PMID:37787768
- dsc4: dsc4delta (deletion, cell growth assay) PMID:37787768
- nbl1: nbl1delta (deletion, cell growth assay) PMID:37787768
- sec72: sec72delta (deletion, cell growth assay) PMID:37787768
- not3: not3delta (deletion, cell growth assay) PMID:37787768
- SPOM_SPAC607.02C: SPAC607.02cdelta (deletion, cell growth assay) PMID:37787768
- ltv1: ltv1delta (deletion, cell growth assay) PMID:37787768
- tos4: tos4delta (deletion, cell growth assay) PMID:37787768
- ept1: ept1delta (deletion, cell growth assay) PMID:37787768
- gem1: gem1delta (deletion, cell growth assay) PMID:37787768
- not2: not2delta (deletion, cell growth assay) PMID:37787768
- met8: met8delta (deletion, cell growth assay) PMID:37787768
- ham1: ham1delta (deletion, cell growth assay) PMID:37787768
- tif51: tif51delta (deletion, cell growth assay) PMID:37787768
- svf1: svf1delta (deletion, cell growth assay) PMID:37787768
- apn2: apn2delta (deletion, cell growth assay) PMID:37787768
- rps403: rps403delta (deletion, cell growth assay) PMID:37787768
- swi2: swi2delta (deletion, cell growth assay) PMID:37787768
- ctu2: ctu2delta (deletion, cell growth assay) PMID:37787768
- SPOM_SPBC1604.12: SPBC1604.12delta (deletion, cell growth assay) PMID:37787768
- cyc3: cyc3delta (deletion, cell growth assay) PMID:37787768
- vps11: vps11delta (deletion, cell growth assay) PMID:37787768
- rds1: rds1delta (deletion, cell growth assay) PMID:37787768
- rpl2802: rpl2802delta (deletion, cell growth assay) PMID:37787768
- SPOM_SPBC216.03: SPBC216.03delta (deletion, cell growth assay) PMID:37787768
- trm9: trm9delta (deletion, cell growth assay) PMID:37787768
- ryh1: ryh1delta (deletion, cell growth assay) PMID:37787768
- rdl2: rdl2delta (deletion, cell growth assay) PMID:37787768
- rad1 (checkpoint clamp complex protein Rad1): rad1delta (deletion, cell growth assay) PMID:37787768
- SPOM_SPAC7D4.08 (uncharacterized protein): SPAC7D4.08delta (deletion, cell growth assay) PMID:37787768
- rps3002: rps3002delta (deletion, cell growth assay) PMID:37787768
- rpl901: rpl901delta (deletion, cell growth assay) PMID:37787768
- rpl1702: rpl1702delta (deletion, cell growth assay) PMID:37787768
- acl1: acl1delta (deletion, cell growth assay) PMID:37787768
- prt1: prt1delta (deletion, cell growth assay) PMID:37787768
- ecm33: ecm33delta (deletion, cell growth assay) PMID:37787768
- msc1 (Swr1 complex histone demethylase subunit Msc1): msc1delta (deletion, cell growth assay) PMID:37787768
- cap1: cap1delta (deletion, cell growth assay) PMID:37787768
- cid12: cid12delta (deletion, cell growth assay) PMID:37787768
- rad50: rad50delta (deletion, cell growth assay) PMID:37787768
- pma2: pma2delta (deletion, cell growth assay) PMID:37787768
- pet802: pet802delta (deletion, cell growth assay) PMID:37787768
- sft1: sft1delta (deletion, cell growth assay) PMID:37787768
- brl1: brl1delta (deletion, cell growth assay) PMID:37787768
- SPBC460.05: SPBC460.05delta (deletion, cell growth assay) PMID:37787768
- cyb502: cyb502delta (deletion, cell growth assay) PMID:37787768
- rps2401: rps2401delta (deletion, cell growth assay) PMID:37787768
- tsc1 (Rheb GAP, hamartin Tsc1): tsc1delta (deletion, cell growth assay) PMID:37787768
- tfs1 (transcription elongation factor Tfs1): tfs1delta (deletion, cell growth assay) PMID:37787768
- stc1: stc1delta (deletion, cell growth assay) PMID:37787768
- rps402: rps402delta (deletion, cell growth assay) PMID:37787768
- SPOM_SPBC215.06C: SPBC215.06cdelta (deletion, cell growth assay) PMID:37787768
- rga3: rga3delta (deletion, cell growth assay) PMID:37787768
- upf2: upf2delta (deletion, cell growth assay) PMID:37787768
- rnh202: rnh202delta (deletion, cell growth assay) PMID:37787768
- rps2601: rps2601delta (deletion, cell growth assay) PMID:37787768
- SPOM_SPAC18G6.13: eas1delta (deletion, cell growth assay) PMID:37787768
- nem2: nem2delta (deletion, cell growth assay) PMID:37787768
- mrt4: mrt4delta (deletion, cell growth assay) PMID:37787768
- SPOM_SPBC776.06C: SPBC776.06cdelta (deletion, cell growth assay) PMID:37787768
- rpa34: rpa34delta (deletion, cell growth assay) PMID:37787768
- SPOM_SPCC63.13: SPCC63.13delta (deletion, cell growth assay) PMID:37787768
- gms2: gms2delta (deletion, cell growth assay) PMID:37787768
- dbl8: dbl8delta (deletion, cell growth assay) PMID:37787768
- mpn1: mpn1delta (deletion, cell growth assay) PMID:37787768
- rps1701 (40S ribosomal protein eS17): rps1701delta (deletion, cell growth assay) PMID:37787768
- bud20: bud20delta (deletion, cell growth assay) PMID:37787768
- dsc1: dsc1delta (deletion, cell growth assay) PMID:37787768
- cul3 (cullin 3): cul3delta (deletion, cell growth assay) PMID:37787768
- rps101: rps101delta (deletion, cell growth assay) PMID:37787768
- SPOM_SPAC24H6.13: SPAC24H6.13delta (deletion, cell growth assay) PMID:37787768
- ent3: ent3delta (deletion, cell growth assay) PMID:37787768
- bag102: bag102delta (deletion, cell growth assay) PMID:37787768
- say1: say1delta (deletion, cell growth assay) PMID:37787768
- rps1702: rps1702delta (deletion, cell growth assay) PMID:37787768
- rga8: rga8delta (deletion, cell growth assay) PMID:37787768
- rps1902: rps1902delta (deletion, cell growth assay) PMID:37787768
- emp24: emp24delta (deletion, cell growth assay) PMID:37787768
- rpl2102: rpl2102delta (deletion, cell growth assay) PMID:37787768
- tip1: tip1delta (deletion, cell growth assay) PMID:37787768
- mca1 (transcription factor): mca1delta (deletion, cell growth assay) PMID:37787768
- ubp5: ubp5delta (deletion, cell growth assay) PMID:37787768
- rrp16: rrp16delta (deletion, cell growth assay) PMID:37787768
- SPOM_SPBC36.02C: SPBC36.02cdelta (deletion, cell growth assay) PMID:37787768
- gcn20: gcn20delta (deletion, cell growth assay) PMID:37787768
- rpl1602: rpl1602delta (deletion, cell growth assay) PMID:37787768
- SPOM_SPCC663.18: SPCC663.18delta (deletion, cell growth assay) PMID:37787768
- tea2: tea2delta (deletion, cell growth assay) PMID:37787768
- grh1: grh1delta (deletion, cell growth assay) PMID:37787768
- nup61: nup61delta (deletion, cell growth assay) PMID:37787768
- git5: git5delta (deletion, cell growth assay) PMID:37787768
- ste24: ste24delta (deletion, cell growth assay) PMID:37787768
- rad57: rad57delta (deletion, cell growth assay) PMID:37787768
- sib3: sib3delta (deletion, cell growth assay) PMID:37787768
- cbs2: cbs2delta (deletion, cell growth assay) PMID:37787768
- rpl2301: rpl2301delta (deletion, cell growth assay) PMID:37787768
- arg1: arg1delta (deletion, cell growth assay) PMID:37787768
- dcw1: dcw1delta (deletion, cell growth assay) PMID:37787768
- vsl1: vsl1delta (deletion, cell growth assay) PMID:37787768
- rpl1601: rpl1601delta (deletion, cell growth assay) PMID:37787768
- got1: got1delta (deletion, cell growth assay) PMID:37787768
- snf5: snf5delta (deletion, cell growth assay) PMID:37787768
- brl2: brl2delta (deletion, cell growth assay) PMID:37787768
- rtn1 (reticulon Rtn1): rtn1delta (deletion, cell growth assay) PMID:37787768
- SPOM_SPAC18B11.11: SPAC18B11.11delta (deletion, cell growth assay) PMID:37787768
- vps1301: vps1301delta (deletion, cell growth assay) PMID:37787768
- atg6: atg6delta (deletion, cell growth assay) PMID:37787768
- rpl3703: rpl3703delta (deletion, cell growth assay) PMID:37787768
- vtc2: vtc2delta (deletion, cell growth assay) PMID:37787768
- swc3: swc3delta (deletion, cell growth assay) PMID:37787768
- rpl1502: rpl1502delta (deletion, cell growth assay) PMID:37787768
- ago1: ago1delta (deletion, cell growth assay) PMID:37787768
- ski3 (Ski complex TPR repeat subunit Ski3): ski3delta (deletion, cell growth assay) PMID:37787768
- sif2: sif2delta (deletion, cell growth assay) PMID:37787768
- rpl44: rpl44delta (deletion, cell growth assay) PMID:37787768
- SPOM_SPBC713.07C: SPBC713.07cdelta (deletion, cell growth assay) PMID:37787768
- mto1: mto1delta (deletion, cell growth assay) PMID:37787768
- nsk1: nsk1delta (deletion, cell growth assay) PMID:37787768
- trm61: trm61delta (deletion, cell growth assay) PMID:37787768
- mug35: mug35delta (deletion, cell growth assay) PMID:37787768
- sen1: sen1delta (deletion, cell growth assay) PMID:37787768
- rps1801: rps1801delta (deletion, cell growth assay) PMID:37787768
- mug153: mug153delta (deletion, cell growth assay) PMID:37787768
- ies4: ies4delta (deletion, cell growth assay) PMID:37787768
- SPOM_SPAC3C7.04: SPAC3C7.04delta (deletion, cell growth assay) PMID:37787768
- gpa2: gpa2delta (deletion, cell growth assay) PMID:37787768
- swd22 (Set1C-histone-H3K4 methyltransferase complex subunit Swd2): swd22delta (deletion, cell growth assay) PMID:37787768
- dre4: dre4delta (deletion, cell growth assay) PMID:37787768
- chp1: chp1delta (deletion, cell growth assay) PMID:37787768
- pls1: pls1delta (deletion, cell growth assay) PMID:37787768
- nur1: nur1delta (deletion, cell growth assay) PMID:37787768
- SPOM_SPAC6B12.14C: SPAC6B12.14cdelta (deletion, cell growth assay) PMID:37787768
- SPOM_SPBC1703.13C (inorganic phosphate transporter): mir1delta (deletion, cell growth assay) PMID:37787768
- nse5 (Smc5-6 complex non-SMC subunit Nse5): nse5delta (deletion, cell growth assay) PMID:37787768
- ivn1: ivn1delta (deletion, cell growth assay) PMID:37787768
- rpl2801 (60S ribosomal protein uL15): rpl2801delta (deletion, cell growth assay) PMID:37787768
- pvg3: pvg3delta (deletion, cell growth assay) PMID:37787768
- mmb1: mmb1delta (deletion, cell growth assay) PMID:37787768
- rad16: rad16delta (deletion, cell growth assay) PMID:37787768
- SPOM_SPBC16A3.17C: SPBC16A3.17cdelta (deletion, cell growth assay) PMID:37787768
- SPOM_SPAC1B3.01C: SPAC1B3.01cdelta (deletion, cell growth assay) PMID:37787768
- pfd6: pfd6delta (deletion, cell growth assay) PMID:37787768
- rqt3: rqt3delta (deletion, cell growth assay) PMID:37787768
- wtf7: wtf7delta (deletion, cell growth assay) PMID:37787768
- sds21: sds21delta (deletion, cell growth assay) PMID:37787768
- nab2: nab2delta (deletion, cell growth assay) PMID:37787768
- nfs1: nfs1delta (deletion, cell growth assay) PMID:37787768
- fep1: fep1delta (deletion, cell growth assay) PMID:37787768
- SPOM_SPAC27E2.01: SPAC27E2.01delta (deletion, cell growth assay) PMID:37787768
- sib2: sib2delta (deletion, cell growth assay) PMID:37787768
- gmh4: gmh4delta (deletion, cell growth assay) PMID:37787768
- SPOM_SPCC794.15: SPCC794.15delta (deletion, cell growth assay) PMID:37787768
- tyw1: tyw1delta (deletion, cell growth assay) PMID:37787768
- dbl2: dbl2delta (deletion, cell growth assay) PMID:37787768
- ctf8: ctf8delta (deletion, cell growth assay) PMID:37787768
- SPOM_SPBC18A7.02C: SPBC18A7.02cdelta (deletion, cell growth assay) PMID:37787768
- rpl1201: rpl1201delta (deletion, cell growth assay) PMID:37787768
- put1: put1delta (deletion, cell growth assay) PMID:37787768
- tas3: tas3delta (deletion, cell growth assay) PMID:37787768
- cdr1: cdr1delta (deletion, cell growth assay) PMID:37787768
- cwf14: cwf14delta (deletion, cell growth assay) PMID:37787768
- oxs1: oxs1delta (deletion, cell growth assay) PMID:37787768
- cwf19: cwf19delta (deletion, cell growth assay) PMID:37787768
- hpz2: hpz2delta (deletion, cell growth assay) PMID:37787768
- cti1 (Cut3-interacting exosome subunit Cti1): cti1delta (deletion, cell growth assay) PMID:37787768
- SPOM_SPBPB2B2.14C (uncharacterized protein): SPBPB2B2.14cdelta (deletion, cell growth assay) PMID:37787768
- cox9: cox9delta (deletion, cell growth assay) PMID:37787768
- trm402: trm402delta (deletion, cell growth assay) PMID:37787768
- pka1: pka1delta (deletion, cell growth assay) PMID:37787768
- rhp41: rhp41delta (deletion, cell growth assay) PMID:37787768
- gto1 (alpha-glucosidase): gto1delta (deletion, cell growth assay) PMID:37787768
- rps2202: rps2202delta (deletion, cell growth assay) PMID:37787768
- plp1: plp1delta (deletion, cell growth assay) PMID:37787768
- dsc3: dsc3delta (deletion, cell growth assay) PMID:37787768
- rpl1002: rpl1002delta (deletion, cell growth assay) PMID:37787768
- rpl2401: rpl2401delta (deletion, cell growth assay) PMID:37787768
- yox1: yox1delta (deletion, cell growth assay) PMID:37787768
- rps1401 (40S ribosomal protein uS11): rps1401delta (deletion, cell growth assay) PMID:37787768
- SPOM_SPAC23H3.04: SPAC23H3.04delta (deletion, cell growth assay) PMID:37787768
- rpl2002 (60S ribosomal protein eL20): rpl2002delta (deletion, cell growth assay) PMID:37787768
- hip4 (histone H3.3-H4 chaperone, HIR complex subunit Hip4): hip4delta (deletion, cell growth assay) PMID:37787768
- new14: new14delta (deletion, cell growth assay) PMID:37787768
- rpp203: rpp203delta (deletion, cell growth assay) PMID:37787768
- uba2: uba2delta (deletion, cell growth assay) PMID:37787768
- sur2: sur2delta (deletion, cell growth assay) PMID:37787768
- hrr1: hrr1delta (deletion, cell growth assay) PMID:37787768
- SPOM_SPBC16H5.12C: SPBC16H5.12cdelta (deletion, cell growth assay) PMID:37787768
- pht1: pht1delta (deletion, cell growth assay) PMID:37787768
- SPOM_SPCC63.06: wdr89delta (deletion, cell growth assay) PMID:37787768
- rps602: rps602delta (deletion, cell growth assay) PMID:37787768
- rbd2: rbd2delta (deletion, cell growth assay) PMID:37787768
- med6: med6delta (deletion, cell growth assay) PMID:37787768
- ebs1: esl1delta (deletion, cell growth assay) PMID:37787768
- rpp102: rpp102delta (deletion, cell growth assay) PMID:37787768
- rox3: rox3delta (deletion, cell growth assay) PMID:37787768
- rps2802: rps2802delta (deletion, cell growth assay) PMID:37787768
- glt1: glt1delta (deletion, cell growth assay) PMID:37787768
- ctr1: ctr1delta (deletion, cell growth assay) PMID:37787768
- swr1: swr1delta (deletion, cell growth assay) PMID:37787768
- ckb1 (CK2 family regulatory subunit Ckb1): ckb1delta (deletion, cell growth assay) PMID:37787768
- clr4: clr4delta (deletion, cell growth assay) PMID:37787768
- ypt7: ypt7delta (deletion, cell growth assay) PMID:37787768
- ask1: ask1delta (deletion, cell growth assay) PMID:37787768
- pvg2: pvg2delta (deletion, cell growth assay) PMID:37787768
- dad3 (DASH complex subunit Dad3): dad3delta (deletion, cell growth assay) PMID:37787768
- rqt2: rqt2delta (deletion, cell growth assay) PMID:37787768
- emp46: emp43delta (deletion, cell growth assay) PMID:37787768
- SPOM_SPCC18.17C: hsm3delta (deletion, cell growth assay) PMID:37787768
- rpa12: rpa12delta (deletion, cell growth assay) PMID:37787768
- npr2: npr2delta (deletion, cell growth assay) PMID:37787768
- rpl2702: rpl2702delta (deletion, cell growth assay) PMID:37787768
- SPOM_SPACUNK4.09: SPACUNK4.09delta (deletion, cell growth assay) PMID:37787768
- rps1602: rps1602delta (deletion, cell growth assay) PMID:37787768
- gcn1: gcn1delta (deletion, cell growth assay) PMID:37787768
- ctu1: ctu1delta (deletion, cell growth assay) PMID:37787768
- dhd1: dhd1delta (deletion, cell growth assay) PMID:37787768
- iec3: iec3delta (deletion, cell growth assay) PMID:37787768
- ccp1: ccp1delta (deletion, cell growth assay) PMID:37787768
- vac8: vac8delta (deletion, cell growth assay) PMID:37787768
- rpp103 (ribosomal protein P1): rpp103delta (deletion, cell growth assay) PMID:37787768
- rpl1902: rpl1902delta (deletion, cell growth assay) PMID:37787768
- hit1: hit1delta (deletion, cell growth assay) PMID:37787768
- spt6: spt6delta (deletion, cell growth assay) PMID:37787768
- cwf21: cwf21delta (deletion, cell growth assay) PMID:37787768
- SPOM_SPAC1039.08: soa1delta (deletion, cell growth assay) PMID:37787768
- ypt71: ypt71delta (deletion, cell growth assay) PMID:37787768
- pet127: pet127delta (deletion, cell growth assay) PMID:37787768
- cit1: cit1delta (deletion, cell growth assay) PMID:37787768
- sdo1: sdo1delta (deletion, cell growth assay) PMID:37787768
- hrp3: hrp3delta (deletion, cell growth assay) PMID:37787768
- pnk1: pnk1delta (deletion, cell growth assay) PMID:37787768
- bdf2: bdf2delta (deletion, cell growth assay) PMID:37787768
- dcn1: dcn1delta (deletion, cell growth assay) PMID:37787768
- rps2801: rps2801delta (deletion, cell growth assay) PMID:37787768
- utp16: utp16delta (deletion, cell growth assay) PMID:37787768
- mug65: spo73delta (deletion, cell growth assay) PMID:37787768
- SPOM_SPAC1F7.11C: SPAC1F7.11cdelta (deletion, cell growth assay) PMID:37787768
- kin1: kin1delta (deletion, cell growth assay) PMID:37787768
- vms1: vms1delta (deletion, cell growth assay) PMID:37787768
- dsd1: dsd1delta (deletion, cell growth assay) PMID:37787768
- dad2: dad2delta (deletion, cell growth assay) PMID:37787768
